Gene list: sodium-independent organic anion transport (GO:0043252)
Species: Danio rerio
Database: FishEnrichr library GO Biological Process 2018
Set type: genes annotated to a Gene Ontology biological process

Genes (13):
LOC100334356 slco1c1 slco1d1 slco1e1 slco1f1 slco1f2 slco1f4 slco2a1 slco2b1 slco3a1a slco4a1 slco5a1a slco5a1b
